Organism: Homo sapiens
Source: Enrichr library GeneSigDB
Set type: gene signatures transcribed from tables of published papers
Resource: https://pubmed.ncbi.nlm.nih.gov/22110038/

Genes (9):
AP000654.1, CITED2, COL1A2, COL3A1, IGFBP3, MGARP, OXTR, SERPINE2, THBS1

Gene list: 14996724-Table1Down
Study: PMID:14996724
